SNU1272 KIDNEY
Homo sapiens, Enrichr library Cancer Cell Line Encyclopedia

Set type: genes highly expressed in a cancer cell line relative to other lines
Resource: https://portals.broadinstitute.org/ccle/home

Genes (82):
- TNFSF10 (TNF superfamily member 10)
- ASB5 (ankyrin repeat and SOCS box containing 5)
- ASB2 (ankyrin repeat and SOCS box containing 2)
- SHISA9 (shisa family member 9)
- QRFPR (pyroglutamylated RFamide peptide receptor)
- FAM53A (family with sequence similarity 53 member A)
- ABCA17P (ATP binding cassette subfamily A member 17, pseudogene)
- HNF1B (HNF1 homeobox B)
- LOC100506498
- CLDN2 (claudin 2)
- PLEKHH2 (pleckstrin homology, MyTH4 and FERM domain containing H2)
- ANKRD33B (ankyrin repeat domain 33B)
- TMEM92 (transmembrane protein 92)
- SLCO4C1 (solute carrier organic anion transporter family member 4C1)
- SLC3A1 (solute carrier family 3 member 1)
- CCDC148 (coiled-coil domain containing 148)
- GFRA1 (GDNF family receptor alpha 1)
- EGOT (eosinophil granule ontogeny transcript)
- DCAF6 (DDB1 and CUL4 associated factor 6)
- PFDN1 (prefoldin subunit 1)
- VCAM1 (vascular cell adhesion molecule 1)
- HOATZ (HOATZ cilia and flagella associated protein)
- TNFAIP6 (TNF alpha induced protein 6)
- LOC730755
- FAM149A (family with sequence similarity 149 member A)
- NR1H4 (nuclear receptor subfamily 1 group H member 4)
- LOC729970
- GAL3ST1 (galactose-3-O-sulfotransferase 1)
- ELFN2 (extracellular leucine rich repeat and fibronectin type III domain containing 2)
- LOC100507603
- UNC5CL (unc-5 family C-terminal like)
- NDST1 (N-deacetylase and N-sulfotransferase 1)
- DGCR11 (DiGeorge syndrome critical region gene 11)
- EMX2 (empty spiracles homeobox 2)
- CSF2 (colony stimulating factor 2)
- TGFA (transforming growth factor alpha)
- KLHDC7A (kelch domain containing 7A)
- KCTD4 (potassium channel tetramerization domain containing 4)
- COXFA4L2 (cytochrome c oxidase hypoxia associated subunit FA4L2)
- LRRN4 (leucine rich repeat neuronal 4)
- EMX2OS (EMX2 opposite strand/antisense RNA)
- PTCHD4 (patched domain containing 4)
- PDZK1IP1 (PDZK1 interacting protein 1)
- SLC22A2 (solute carrier family 22 member 2)
- KMO (kynurenine 3-monooxygenase)
- ODZ3
- SYT13 (synaptotagmin 13)
- HOGA1 (4-hydroxy-2-oxoglutarate aldolase 1)
- PDGFB (platelet derived growth factor subunit B)
- ACADL (acyl-CoA dehydrogenase long chain)
- PAX2 (paired box 2)
- TIMD4 (T cell immunoglobulin and mucin domain containing 4)
- BTG4 (BTG anti-proliferation factor 4)
- LOC100506421
- APOL1 (apolipoprotein L1)
- DPY19L2 (dpy-19 like 2)
- FGB (fibrinogen beta chain)
- ODAPH (odontogenesis associated phosphoprotein)
- ALPK2 (alpha kinase 2)
- OLA1 (Obg like ATPase 1)
- DEPP1 (DEPP autophagy regulator 1)
- LFNG (LFNG O-fucosylpeptide 3-beta-N-acetylglucosaminyltransferase)
- SLITRK2 (SLIT and NTRK like family member 2)
- LOC100507487
- VSTM4 (V-set and transmembrane domain containing 4)
- TRIM55 (tripartite motif containing 55)
- FGF5 (fibroblast growth factor 5)
- BHMT2 (betaine--homocysteine S-methyltransferase 2)
- BICC1 (BicC family RNA binding protein 1)
- MARCHF3
- PDE11A (phosphodiesterase 11A)
- C5orf46 (chromosome 5 open reading frame 46)
- LOC401317
- RAB42 (RAB42, member RAS oncogene family)
- TRPC7 (transient receptor potential cation channel subfamily C member 7)
- CYP27A1 (cytochrome P450 family 27 subfamily A member 1)
- DMGDH (dimethylglycine dehydrogenase)
- PICALM (phosphatidylinositol binding clathrin assembly protein)
- ST6GAL2 (ST6 beta-galactoside alpha-2,6-sialyltransferase 2)
- GLS (glutaminase)
- SYNPO (synaptopodin)
- ADAP2 (ArfGAP with dual PH domains 2)
